hyper IgE recurrent infection syndrome 4
Danio rerio, Alliance of Genome Resources disease annotations

A hyper IgE syndrome that has material basis in homozygous mutation in the IL6ST gene on chromosome 5q11.

Identifier: DOID:0080596
Synonyms: HIES4
Parent terms: is a autosomal recessive disease; is a hyper IgE syndrome
Evidence codes: IEA electronic annotation

Associated genes (1):
- il6st (interleukin 6 cytokine family signal transduce): implicated via orthology, IEA based on IL6ST (Hsa)
